Organism: Homo sapiens
Source: miEAA, miRPathDB Reactome mature

microRNAs (2):
- hsa-miR-200a-3p
- hsa-miR-877-5p

microRNA set: Mitochondrial calcium ion transport
